mitochondrial prohibitin complex
Aspergillus nidulans FGSC A4, Gene Ontology annotations

A complex composed of two proteins, prohibitin 1 and prohibitin 2 (PHB1/PHB-1 and PHB2/PHB-2) that is highly conserved amongst eukaryotes and associated with the inner mitochondrial membrane. The mitochondrial prohibitin complex is a macromolecular supercomplex composed of repeating heterodimeric subunits of PHB1 and PHB2. The mitochondrial prohibitin complex plays a role in a number of biological processes, including mitochondrial biogenesis and function, development, replicative senescence, and cell death.

Identifier: GO:0035632
Synonyms: mitochondrial inner membrane prohibitin complex
Parent terms: is a inner mitochondrial membrane protein complex
Aspect: cellular component
Evidence codes: IEA electronic annotation

Genes annotated directly (2):
- phb1 (prohibitin subunit PHB1): part of, IEA
- ANIA_06073 (prohibitin subunit PHB2): part of, IEA
